Organism: Homo sapiens
Source: PanelApp Australia gene panels (green: diagnostic grade; amber: borderline; red: low evidence)

Genes on the panel (105):
- AKT3 (AKT serine/threonine kinase 3): green, (monoallelic; Megalencephaly-polymicrogyria-polydactyly-hydrocephalus syndrome 2 (MIM#615937)) PMID:28969385
- AMOT (angiomotin): red, (x-linked; Congenital hydrocephalus MONDO:0016349, AMOT-related) PMID:40892511
- AP1S2 (adaptor related protein complex 1 subunit sigma 2): green, (unknown)
- ARID1B (AT-rich interaction domain 1B): green, (monoallelic; Coffin-Siris syndrome 1 MONDO:0007617) PMID:39680505
- ARSB (arylsulfatase B): green, (unknown)
- ARX (aristaless related homeobox): amber, (x-linked; Hydranencephaly with abnormal genitalia, MIM# 300215) PMID:14722918
- ATP11A (ATPase phospholipid transporting 11A): amber, (monoallelic; Leukodystrophy, hypomyelinating, 24 , MIM# 619851)
- B3GALNT2 (beta-1,3-N-acetylgalactosaminyltransferase 2): green, (biallelic; Muscular dystrophy-dystroglycanopathy (congenital with brain and eye anomalies, type A, 11, MIM# 615181; MONDO:0014071) PMID:23453667 PMID:33290285
- B3GLCT (beta 3-glucosyltransferase): green, (unknown)
- B4GAT1 (beta-1,4-glucuronyltransferase 1): amber, (biallelic; Muscular dystrophy-dystroglycanopathy (congenital with brain and eye anomalies), type A, 13	615287) PMID:23877401
- BLTP1 (bridge-like lipid transfer protein family member 1): green, (unknown)
- BUB1B (BUB1 mitotic checkpoint serine/threonine kinase B): green, (unknown)
- C12orf57 (chromosome 12 open reading frame 57): green, (biallelic; Temtamy syndrome MIM#218340) PMID:29383837 PMID:31853307
- CC2D2A (coiled-coil and C2 domain containing 2A): green, (unknown)
- CCDC88C (coiled-coil and HOOK domain protein 88C): green, (biallelic; Hydrocephalus, nonsyndromic, autosomal recessive 236600) PMID:25062847 PMID:30398676
- CCND2 (cyclin D2): green, (unknown)
- CDK20 (cyclin dependent kinase 20): green, (biallelic; Lemire-Marshall-Drivas-Chitayat syndrome, MIM# 621676) PMID:42409022
- CENPF (centromere protein F): green, (unknown)
- CEP83 (centrosomal protein 83): green, (biallelic; Nephronophthisis 18, MIM# 615862; MONDO:0014374) PMID:24882706
- CFAP43 (cilia and flagella associated protein 43): red, (monoallelic; normal pressure hydrocephalus MONDO:0009366)
- COG8 (component of oligomeric golgi complex 8): red, (biallelic; Congenital disorder of glycosylation, type IIh 611182)
- COL4A1 (collagen type IV alpha 1 chain): green, (unknown)
- CRB2 (crumbs cell polarity complex component 2): green, (biallelic; Ventriculomegaly with cystic kidney disease, MIM# 219730) PMID:25557780 PMID:33687977
- CRPPA (CDP-L-ribitol pyrophosphorylase A): green, (biallelic; Muscular dystrophy-dystroglycanopathy (congenital with brain and eye anomalies), type A, 7, MIM# 614643) PMID:22522421 PMID:23217329
- CWH43 (cell wall biogenesis 43 C-terminal homolog): red, (monoallelic; Hydrocephalus MONDO:0001150, CWH43-related) PMID:33459505 PMID:34380733
- DAG1 (dystroglycan 1): green, (unknown)
- DENND5A (DENN domain containing 5A): green, (biallelic; Epileptic encephalopathy, early infantile, 49, MIM# 617281) PMID:27431290 PMID:27866705
- DHCR24 (24-dehydrocholesterol reductase): green, (biallelic; Desmosterolosis, MONDO:0011217)
- DLG5 (discs large MAGUK scaffold protein 5): green, (biallelic; Yuksel-Vogel-Bauer syndrome, MIM#620703) PMID:32631816
- DLL1 (delta like canonical Notch ligand 1): green, (monoallelic; Neurodevelopmental disorder with nonspecific brain abnormalities and with or without seizures, MIM# 618709) PMID:31353024
- EEF2 (eukaryotic translation elongation factor 2): green, (monoallelic; Neurodevelopmental disorder; macrocephaly) PMID:33355653
- EML1 (EMAP like 1): green, (unknown)
- FAM20C (FAM20C golgi associated secretory pathway kinase): green, (unknown)
- FANCA (FA complementation group A): green, (biallelic; Fanconi anaemia complementation group A - MONDO:0009215)
- FANCB (FA complementation group B): green, (x-linked; Fanconi anemia, complementation group B (MIM#300514)) PMID:21910217
- FGFR1 (fibroblast growth factor receptor 1): green, (monoallelic; Pfeiffer syndrome, MIM# 101600)
- FGFR2 (fibroblast growth factor receptor 2): green, (unknown)
- FGFR3 (fibroblast growth factor receptor 3): green, (unknown)
- FKRP (fukutin related protein): green, (unknown)
- FKTN (fukutin): green, (unknown)
- FLVCR2 (FLVCR choline and putative heme transporter 2): green, (biallelic; Proliferative vasculopathy and hydranencephaly-hydrocephaly syndrome, MIM# 225790) PMID:30712878 PMID:20206334
- FMR1 (fragile X messenger ribonucleoprotein 1): red, (x-linked; Fragile X syndrome, MIM# 300624)
- FOXJ1 (forkhead box J1): green, (monoallelic; Congenital hydrocephalus; Ciliary dyskinesia, primary, 43, MIM#618699) PMID:33077954
- GFAP (glial fibrillary acidic protein): green, (unknown)
- GLI3 (GLI family zinc finger 3): green, (unknown)
- GPSM2 (G protein signaling modulator 2): green, (biallelic; Chudley-McCullough syndrome, MIM# 604213) PMID:20602914 PMID:22578326
- GUSB (glucuronidase beta): green, (unknown)
- HYLS1 (HYLS1 centriolar and ciliogenesis associated): green, (biallelic; Hydrolethalus syndrome (MIM#236680)) PMID:15843405 PMID:18648327
- IDS (iduronate 2-sulfatase): green, (unknown)
- ISLR2 (immunoglobulin superfamily containing leucine rich repeat 2): amber, (biallelic; hydrocephalus; arthrogryposis) PMID:30483960
- KIAA0586 (KIAA0586): green, (unknown)
- KIDINS220 (kinase D interacting substrate 220): green, (biallelic; Ventriculomegaly and arthrogryposis, MIM# 619501; cerebral ventriculomegaly) PMID:33205811 PMID:28934391
- KIF26A (kinesin family member 26A): green, (biallelic; Cortical dysplasia, complex, with other brain malformations 11, MIM# 620156) PMID:36564622
- KIF4A (kinesin family member 4A): green, (x-linked; Intellectual developmental disorder, X-linked 100 MIM#300923) PMID:24812067 PMID:34346154
- KIF7 (kinesin family member 7): amber, (biallelic; Hydrolethalus syndrome 2, MIM# 614120; Acrocallosal syndrome) PMID:26174511 PMID:21552264
- L1CAM (L1 cell adhesion molecule): green, (x-linked; Hydrocephalus due to aqueductal stenosis, MIM# 307000; MASA syndrome, MIM# 303350) PMID:11438988 PMID:7920660
- LAMB1 (laminin subunit beta 1): green, (unknown)
- LARGE1 (LARGE xylosyl- and glucuronyltransferase 1): green, (unknown)
- LDB1 (LIM domain binding 1): green, (monoallelic; Congenital hydrocephalus MONDO:0016349; Neurodevelopmental disorder, MONDO:0700092, LDB1-related) PMID:39680505
- MAN2B1 (mannosidase alpha class 2B member 1): green, (unknown)
- MCIDAS (multiciliate differentiation and DNA synthesis associated cell cycle protein): green, (biallelic; Hydrocephalus; Arachnoid cyst) PMID:32802948 PMID:30237576
- MPDZ (multiple PDZ domain crumbs cell polarity complex component): green, (biallelic; Hydrocephalus, congenital, 2, with or without brain or eye anomalies, MIM# 615219) PMID:28556411 PMID:23240096
- MTOR (mechanistic target of rapamycin kinase): amber, (monoallelic; Congenital hydrocephalus; macrocephaly) PMID:33077954
- MYMK (myomaker, myoblast fusion factor): red, (biallelic; Carey-Fineman-Ziter syndrome; OMIM #254940) PMID:28681861
- NF1 (neurofibromin 1): green, (unknown)
- NSD1 (nuclear receptor binding SET domain protein 1): green, (unknown)
- OSTM1 (osteoclastogenesis associated transmembrane protein 1): green, (unknown)
- P4HB (prolyl 4-hydroxylase subunit beta): green, (monoallelic; Cole-Carpenter syndrome 1, MIM#112240) PMID:30063094 PMID:29263160
- PIK3CA (phosphatidylinositol-4,5-bisphosphate 3-kinase catalytic subunit alpha): green, (unknown)
- PIK3R2 (phosphoinositide-3-kinase regulatory subunit 2): green, (unknown)
- PLAT (plasminogen activator, tissue type): green, (biallelic; Syndromic disease, MONDO:0002254, PLAT-related) PMID:39574431 PMID:37808270
- PLG (plasminogen): green, (biallelic; Plasminogen deficiency, type I, MIM# 217090) PMID:9242524 PMID:10233898
- POMGNT1 (protein O-linked mannose N-acetylglucosaminyltransferase 1 (beta 1,2-)): green, (unknown)
- POMGNT2 (protein O-linked mannose N-acetylglucosaminyltransferase 2 (beta 1,4-)): green, (unknown)
- POMK (protein O-mannose kinase): green, (unknown)
- POMT1 (protein O-mannosyltransferase 1): green, (unknown)
- POMT2 (protein O-mannosyltransferase 2): green, (unknown)
- PPP2R5D (protein phosphatase 2 regulatory subunit B'delta): green, (monoallelic; Houge-Janssens syndrome 1, MONDO:0014602) PMID:32074998 PMID:26168268
- PTCH1 (patched 1): green, (unknown)
- PTEN (phosphatase and tensin homolog): green, (unknown)
- RNF125 (ring finger protein 125): green, (unknown)
- RPS6KA3 (ribosomal protein S6 kinase A3): green, (unknown)
- RXYLT1 (ribitol xylosyltransferase 1): green, (unknown)
- SEC24D (SEC24 homolog D, COPII component): green, (biallelic; Cole-Carpenter syndrome 2, MIM# 616294) PMID:30462379 PMID:27942778
- SKI (SKI proto-oncogene): green, (unknown)
- SMARCC1 (SWI/SNF related BAF chromatin remodeling complex subunit C1): green, (monoallelic; Congenital hydrocephalus) PMID:33077954 PMID:24170322
- SNX10 (sorting nexin 10): green, (unknown)
- STRADA (STE20 related adaptor alpha): green, (unknown)
- SUFU (SUFU negative regulator of hedgehog signaling): green, (unknown)
- SUMF1 (sulfatase modifying factor 1): green, (unknown)
- TCF12 (transcription factor 12): green, (monoallelic; TCF12-related craniosynostosis, MONDO:0014128) PMID:23354436
- TCIRG1 (T cell immune regulator 1, ATPase H+ transporting V0 subunit a3): green, (biallelic; Osteopetrosis, autosomal recessive 1, MIM# 259700)
- TMPRSS7 (transmembrane serine protease 7): red, (biallelic; Neurodevelopmental disorder, TMPRSS7-related) PMID:40796295
- TNFRSF11A (TNF receptor superfamily member 11a): green, (biallelic; Osteopetrosis, autosomal recessive 7, MIM# 612301)
- TOGARAM1 (TOG array regulator of axonemal microtubules 1): red, (biallelic; Cleft of the lip and palate; Microphthalmia) PMID:32747439
- TRIM71 (tripartite motif containing 71): green, (monoallelic; Congenital hydrocephalus 4 (MIM#618667)) PMID:32168371
- TWIST1 (twist family bHLH transcription factor 1): green, (unknown)
- USP9X (ubiquitin specific peptidase 9 X-linked): green, (unknown)
- WASHC5 (WASH complex subunit 5): green, (unknown)
- WDR81 (WD repeat domain 81): amber, (biallelic; Hydrocephalus) PMID:28556411
- WDR91 (WD repeat domain 91): amber, (biallelic; Hydrocephalus; cerebellar hypoplasia) PMID:34028500 PMID:28860274
- ZBTB20 (zinc finger and BTB domain containing 20): green, (unknown)
- ZIC2 (Zic family zinc finger 2): green, (unknown)
- ZIC3 (Zic family zinc finger 3): green, (unknown)
- ZNF3 (zinc finger protein 3): red, (biallelic; Hydrocephalus; cleft palate) PMID:32732226

Panel: Hydrocephalus_Ventriculomegaly
This panel was developed and is maintained by VCGS. This panel has been compared against the Genomics England 'Hydrocephalus' panel, with all discrepancies resolved and reciprocal feedback provided to Genomics England, 8/8/2020.
Parent terms: is a Neurology and neurodevelopmental disorders
